Transcription factor: IRX1 (iroquois homeobox 1)
Species: Homo sapiens
Database: ChEA3 tissue library, circulatory
Content: genes co-expressed with the factor in samples of this tissue

Co-expressed genes (300):
BRINP1, CCN5, FLYWCH1P1, RP11-756P10.7, CLEC2A, AC092718.1, RP3-354N19.1, SBSN, RP11-507K12.1, AP000457.2, RP11-228G3.1, RP11-757O6.7, E2F3P2, AIG1, FAM90A6P, RP11-432M8.12, RP11-824M15.3, HAO2, RP11-152F13.10, PHB1P21, OR2A1, OR10G5P, OR1N1, BOD1P1, NR0B1,
RP11-379P1.4, KLF8P1, PPL, CTD-2547E10.3, GRPEL2P1, MMP27, CYP19A1, AC103563.7, OR2M1P, QRSL1P2, UBE2Q2P4Y, UBE2Q2P5Y, LGR6, RP11-408E5.6, PRKAG3, KCNK15, OR5H7P, TOPORSLP, ZSWIM1, RP11-1H15.1, OR2B7P, RP11-702M1.2, DNM1P47, ELOA3BP, OR13F1,
ZBTB7C, RP11-863N1.4, CDON, GPR79P, SPTBN4, SP9, SNURF, AOX1, RPTN, IGKV2OR2-10, AC127070.1, RP11-395C17.1, RIMKLBP2, RP11-439M15.1, OR4C49P, YBX1P7, CH17-39B16.2, RP11-458D21.5, SPATA20P1, RP11-403I13.4, AC005086.3, OR13E1P, RP11-1236K1.8, OR13C4, ENPP7P1,
FAT3, RP11-37O16.8, HSD3B7, SNX29P1, PAMR1, TP63, STON2, TWIST1, FRRS1, RP11-638L3.2, TNNC2, CTSL, PNMA8B, RP11-476I15.5, SERPINB3, RP3-455E7.1, AKR1E2, RP13-39P12.2, DRD1, IL36R, TAS1R3, RIMBP3, EML2, NEK4P1, CYP4F23P,
GRIA3, RP13-619I2.2, AC090625.1, ADAM1A, PCDH18, MAB21L1, RP11-644F5.12, OR56B3P, ENPP7P12, RXFP4, AC003989.4, RP11-343C2.9, KCND2, ENPP2, RP11-231C18.3, CTSK, FAM106DP, KCNJ12, RP11-113A11.3, RP11-506H20.2, HMGN2P35, ELOBP4, PCDHA6, LAMA1, CSPG4P5,
ACTG1P10, RP11-822E23.4, TBX15, SERPINA7, OR52E1, RP11-432M8.3, RP11-498M14.2, RP11-465I4.3, AC130360.8, ADAM24P, KRT8P19, SDHAP1, RP11-347H15.1, PRKG2, LSM1P2, MTATP6P7, RP11-49K24.9, RTL1, HSPA1B, HTR2B, AC008171.1, AC023908.1, USP17L11, RP3-344J20.3, AP004289.1,
EEPD1, RP11-781M16.1, RP11-293K19.1, AC003005.4, RP11-420K14.2, AC012362.3, CACNA1G, KANK2, CTB-159G17.4, RPL37P3, ROR2, OR5BJ1P, EIF3KP1, RP3-465N24.5, AKAP8P1, UQCRBP3, AC006195.2, HTATSF1P2, RP11-3B7.7, CTD-2535L24.2, OR1H1P, PDGFRB, AC130360.7, SLC9A9, SMYD3,
POR, CTSLP8, GPR137C, ATP8B2, RP11-175B9.2, TK2, PCNPP4, PSG6, AP002530.2, MCHR1, PKD1L2, DPYD, EIF1AD, UNGP3, USP17L1, RP11-603K19.1, RP11-108M11.3, RP11-616K22.1, SCG2, SERPINB4, SLC66A3, RP11-98J23.2, FZD1, LCNL1, SLC27A1,
PTGFR, SLC1A6, HSBP1P1, PLEKHF1, OLFML1, GLDN, RP1-179P9.3, MRPS16P3, RP13-580B18.2, RAB5CP1, LHX8, AC003002.6, ADCY3, OR2A14, RP11-45M22.4, NRXN2, CHI3L1, RP11-432M8.2, INMT, TMX2P1, RP1-128O3.6, PSG10P, CLCA2, AF196972.3, SLC43A1,
AC010642.2, NTN3, AC005779.2, RP11-231C14.6, AC018735.1, FAM90A14, ELOA2, FAIM2, NEK10, SLC44A3, ADCY8, NDUFA9P1, RP11-122G18.9, MARK2P13, KHDRBS3, PDZRN3, RUBCNL, CDC14B, STAT2, GYPC, NMNAT1, GH2, CYP2U1, IFT172, RP11-29H23.6,
KCNS2, CSNK1G2P1, GPR78, ZNF324B, RP11-432L12.1, RBM14-RBM4, SDHAP2, EVC2, ALPL, RPS27P16, WIPI1, OR7E13P, ZMAT5, RP11-151G12.2, SNX29, KRT8P44, ANK2, AC007312.3, GAPDHP47, PLA2G10, GPNMB, RP1-62D2.4, CTC-344H19.6, PLEKHG6, IFT140,
AC073850.6, PELI3, OR6L2P, RP11-548K12.2, CACNG1, RP1-66H9.1, ASAP3, ZNF607, AC018696.1, TLN2, RP11-367O10.1, RP11-467J12.2, ZBTB47, SLC1A7, RP11-95P9.1, SIM1, PLA2G6, VPS16, AC008522.1, MARCKSL1P1, LYNX1, ACTG1P14, PTPRU, SLC1A2, RPEP3
